microRNA set: ACTL6A
Species: Homo sapiens
Database: miEAA, NPInter precursor

microRNAs (6):
- hsa-mir-32
- hsa-mir-196a-2
- hsa-mir-30c-1
- hsa-mir-320a
- hsa-mir-448
- hsa-mir-6807
